Acute Pancreatitis
Homo sapiens, Harmonizome dataset DisGeNET Gene-Disease Associations

Link: https://www.disgenet.org/browser/0/1/0/C0001339
Set type: disease
Association: gene-disease associations curated from genetic association studies
Measurement: genetic association by data aggregation from genome-wide association and other genetic association studies

Genes (415):
ACE, ACR, ACTB, ADAMTS13, ADH1C, ADH5, ADIPOQ, ADM2, AGER, AGPAT2, AGT, AHCY, AHSA1, AHSG, AIM2, AIMP2, AKR1A1, AKR1B10, AKT1, ALB, ALDH2, ANGPT1, ANGPT2, ANXA2, ANXA3,
APCS, APOA1, APOA5, APOB, APOC2, APOC3, APOE, AQP5, AQP8, ARFRP1, ARRB1, ARRB2, ASPG, ASRGL1, ATG7, AVP, AZIN2, BCL2, BCL3, BECN1, BET1, BIRC5, BSCL2, BTBD8, BTC,
CALCA, CAPN1, CARD9, CASP1, CASP9, CASR, CAT, CBS, CCDC91, CCK, CCL2, CCL3, CCR2, CD14, CD19, CD24, CD274, CD34, CDKL2, CEL, CELA3B, CFTR, CLDN2, CLDN4, CNPY2,
CNR2, COL25A1, CPB1, CPB2, CPTP, CRH, CRISP1, CRK, CRP, CSF3, CST3, CTH, CTNNB1, CTRC, CTSB, CTSG, CX3CL1, CXCL1, CXCL12, CXCL16, CXCL2, CXCL8, CXCR4, CYLD, CYP24A1,
DCTN4, DDIT3, DECR1, DEFB1, DEFB104A, DEFB104B, DEFB4A, DEFB4B, DNER, DPP4, DSPP, DUSP1, EGF, EGFR, EGR1, EHMT1, ELANE, ELK3, ENPEP, EPHB1, EPHB2, ERBB2, ERBB4, ERN1, ERO1A,
ESR1, ESR2, ETV5, F2, F3, F5, FABP2, FAS, FCGR3A, FCGR3B, FGF21, FGFR1, FGL2, FN1, FOXF1, FUT2, GABPA, GADL1, GAL, GALR2, GALR3, GCG, GDF15, GFER, GGTLC1,
GH1, GHRL, GLI2, GLP1R, GOLGA6A, GORASP1, GOT2, GP2, GPBAR1, GPIHBP1, GPRC6A, GPT, GRAP2, GSR, GSTM1, GSTP1, GSTT1, GTF2H1, HAVCR2, HGF, HIF1A, HMGB1, HMGCL, HMOX1, HPSE,
HRG, HSF1, HSPA1A, HSPA1B, HSPA2, HSPA4, HSPB1, HSPB2, HSPB3, IAPP, ICAM1, IFIT1, IFNA1, IFNA13, IFNB1, IFNG, IL10, IL12B, IL13, IL17A, IL18, IL1A, IL1B, IL1RN, IL21,
IL2RA, IL33, IL4, IL6, IL7R, INTU, IP6K1, ISG20, ISYNA1, ITPR1, ITPR3, JAK2, KDR, KHDRBS1, KIT, KL, KLF2, KMO, KMT2D, KNG1, KRT5, LCN2, LEP, LGALS3, LILRB1,
LMF1, LMNA, LOC102724197, LOC102724560, LPA, LPL, LTA, LTB4R, MAGI2, MANF, MAP2K3, MAPK1, MAPK14, MAPK8, MARCHF2, MARVELD2, MBL2, MDK, MEFV, MIF, MLKL, MLN, MMP2, MMP9, MOK,
MORC4, MPO, MPRIP, MT-CO2, MTAP, MTNR1B, MYO9B, NFE2L2, NFKBIA, NIBAN1, NINL, NLRP3, NOS2, NPPA, NPY, NQO1, NR1H4, NSMCE2, NTS, NUP62, OCLN, OLFM1, OR10A4, P2RX7, PAEP,
PAK1, PARD3, PDCD1, PIAS3, PIK3CA, PIK3CB, PIK3CD, PIK3CG, PIM3, PLA2G2A, PLA2G7, PLG, PNLIP, PNLIPRP2, POLDIP2, PON1, PPARGC1A, PPIA, PPID, PPIF, PPP1R11, PPY, PRKCD, PRKD1, PROC,
PROCR, PRSS1, PRSS2, PRSS3, PSMC1, PTEN, PTGS2, PTH, PTHLH, PTK2B, PTPA, PTPRC, PTX3, PYY, RAB21, RAB7A, RAB7B, RAC1, RACK1, RALBP1, RAMP1, RARRES2, RBP4, RCAN1, RCBTB1,
REG3A, RELA, REN, RERE, RETN, RIPK1, RIPK2, RIPK3, RNF19A, ROS1, RTL1, RUNX3, S100A12, S100A9, SARAF, SCT, SELE, SERPINA1, SERPINC1, SERPINE1, SERPING1, SETMAR, SFTPD, SGSM3, SH2D1A,
SIRT1, SLC17A5, SLC2A1, SLC6A2, SMAD2, SMAD7, SMUG1, SNAP25, SNTB1, SOCS1, SOCS3, SOD1, SOX9, SPHK2, SPINK1, SPINK5, SQSTM1, SRA1, SSRP1, SST, STAT3, STIM1, STING1, STX2, SYT1,
TAB2, TAC1, TCF3, TFAM, TFEB, TFRC, TGFB1, THPO, TICAM1, TLR2, TLR3, TLR4, TLR6, TLR9, TM7SF2, TNF, TNFAIP3, TNFAIP6, TNIP2, TNMD, TP53, TP53INP1, TRAF3, TREM1, TRPV1,
TYMS, UCN2, UCP2, UMOD, UQCRFS1, UROD, VCAM1, VDR, VEGFA, VIP, VMP1, WNK1, XIAP, YAP1, ZGLP1
